# activation-induced cell death of T cells

Organism: Sus scrofa
Source: Gene Ontology annotations
Aspect: biological process
Evidence codes: IBA biological aspect of ancestor

A T cell apoptotic process that occurs towards the end of the expansion phase following the initial activation of mature T cells by antigen and is triggered by T cell receptor stimulation and signals transmitted via various surface-expressed members of the TNF receptor family such as Fas ligand, Fas, and TNF and the p55 and p75 TNF receptors.

Genes annotated directly (1):
- FAS (Fas cell surface death receptor): involved in, IBA

Identifier: GO:0006924
Synonyms: activation-induced cell death of T lymphocytes; activation-induced cell death of T-cells; activation-induced cell death of T-lymphocytes
Parent terms: is a T cell apoptotic process; part of T cell homeostasis
